Seizures, Focal
Homo sapiens, Harmonizome dataset DisGeNET Gene-Phenotype Associations

Link: https://www.disgenet.org/browser/0/1/0/C0751495
Set type: phenotype
Association: gene-phenotype associations curated from genetic association studies
Measurement: genetic association by data aggregation from genome-wide association and other genetic association studies

Genes (209):
ABAT, ABCB1, ABCC2, ACAT1, ACHE, ADCYAP1, ADORA2A, ADRA1B, ADRA2B, AGT, AIMP1, ALAD, ALG1, ALPL, APEX1, APOE, ARF1, ARFGEF2, ATP7A, B3GALNT2, BACE1, BCHE, BDNF, CALCA, CAT,
CC2D1A, CCK, CDKL5, CHAT, CHD2, CHRM1, CHRNA3, CHRNA4, CHRNA5, CHRNA7, CHRNB4, CLIP1, CLU, CNNM2, CNR1, CNTN2, CNTNAP2, CPA6, CRADD, CRBN, CRH, CTNND2, CUX2, CYP11A1, CYP26C1,
DCPS, DNM1, DNM1L, DRD1, DRD2, DRD3, DYNC1H1, EDC3, ENO2, ERMARD, EZR, FAAH, FAM20C, FARS2, FBXO31, FERRY3, FGF2, FLNA, FMN2, FOS, FOXG1, FRRS1L, GABRA5, GABRB3, GABRD,
GAD2, GAMT, GHRL, GNAQ, GNB3, GRIA2, GRIK1, GRIK2, HCN1, HNMT, HTR1A, HTR1B, IDH2, IFNB1, IL1B, IL6, IMPA1, INS, KCNA2, KCNJ11, KCNQ2, KCNQ3, KCNT1, KCNT2, KDM5B,
KMT2D, LAMA2, LEP, LETM1, LGI1, LIFR, LINS1, LMAN2L, MAN1B1, MAP1B, MAPK10, MBOAT7, ME1, MECP2, MED23, MED25, METTL23, MIB1, MKS1, MLC1, MPDZ, MT3, MTOR, NDST1, NEDD4L,
NF2, NGF, NGFR, NLRP1, NOS1, NOS2, NPY, NRP2, NSUN2, OPRK1, OPRM1, OXT, PAM, PCDH19, PDGFB, PDYN, PEX6, PGAP1, PIGC, PIGM, PLCB1, PLPPR1, PNKP, PNPLA6, POLG,
POMC, PRKCD, PRRT2, PRSS12, PTEN, PTGS2, PVALB, RARS1, RBFOX1, REST, RSRC1, S100B, SAMD12, SARS1, SCN1A, SCN2A, SCN8A, SCN9A, SIGMAR1, SLC12A5, SLC17A7, SLC1A1, SLC2A1, SLC30A1, SLC45A1,
SLC6A1, SLC6A2, SLC8A1, SLC8A3, SMARCB1, SOD2, SRPX2, SST, SSTR2, ST3GAL3, STT3A, STXBP1, SUFU, SYN1, SYN2, SZT2, TBC1D24, TBCD, TCF4, TECR, TMTC3, TNIK, TRAPPC9, TRH, TSC1,
TSC2, TUBB2B, TUSC3, UROD, WARS2, WASHC4, WDR45, YARS2, ZC3H14
